plasma membrane (part 3 of 10)
Homo sapiens, Gene Ontology annotations

The membrane surrounding a cell that separates the cell from its external environment. It consists of a phospholipid bilayer and associated proteins.

Identifier: GO:0005886
Synonyms: cell membrane; cellular membrane; cytoplasmic membrane; plasmalemma
Parent terms: is a membrane; part of cell periphery
Child terms with annotated genes: cornified envelope (60); immunological synapse (53); phagocytic cup (31); external side of plasma membrane (386); cytoplasmic side of plasma membrane (178); lateral plasma membrane (72); extrinsic component of plasma membrane (104); leading edge membrane (189); cell trailing edge membrane (2); growth cone membrane (8); sarcolemma (140); cell body membrane (31); tetraspanin-enriched microdomain (10); sperm plasma membrane (13); plasma membrane region (1373); plasma membrane protein complex (666); apical plasma membrane urothelial plaque (4)
Aspect: cellular component
Further genes annotated only to more specific terms: 430
Evidence codes: EXP inferred from experiment; HDA high-throughput direct assay; IBA biological aspect of ancestor; IC inferred by curator; IDA direct assay; IEA electronic annotation; IGI genetic interaction; IMP mutant phenotype; IPI physical interaction; ISM sequence model; ISS sequence or structural similarity; NAS non-traceable author statement; RCA reviewed computational analysis; TAS traceable author statement

Genes annotated directly, continued:
- CXCR5: located in, TAS PMID:1425907; TAS; IEA
- OXTR: is active in, IDA PMID:16179383; IBA | located in, TAS PMID:10858434; TAS PMID:10910058; IDA PMID:22069312; TAS; 1 more
- HMGB1: located in, EXP PMID:11154118; ISS; IEA
- TIE1: is active in, IBA | located in, TAS PMID:1312667; EXP PMID:20227369; IEA
- CHRM4: is active in, IBA | located in, IDA; TAS PMID:3037705; TAS PMID:3443095; TAS; 1 more
- PRND: is active in, IBA | located in, EXP PMID:12200435; EXP PMID:15218028; TAS; IEA
- PRKCA: is active in, IDA PMID:32234213 | located in, IDA; IDA PMID:15632189; IDA PMID:23990668; TAS; 1 more
- GRIA1: is active in, IBA | located in, TAS PMID:1311100; EXP PMID:23739980; TAS; ISS (part of hippocampal formation); 1 more
- OR52A1: is active in, IBA | located in, TAS PMID:10512676; IEA
- ENTPD6: located in, EXP PMID:10948193; IDA PMID:11041856; IEA
- CLIC3: located in, EXP PMID:32066374; IEA
- ACTN1: is active in, IBA | located in, EXP PMID:22689882; IEA
- IGKV1-17: located in, NAS PMID:20176268; NAS PMID:22158414; TAS; IEA
- IL5RA: located in, NAS PMID:1495999; TAS; IEA
- ANXA8 (annexin A8): located in, IDA PMID:18923148
- ADI1: located in, IDA PMID:14718544; IEA
- IL11RA: is active in, IC PMID:8637716 | located in, TAS PMID:7670098; TAS
- HAX1 (HCLS1 associated protein X-1): located in, EXP PMID:26997484; IEA
- SLC27A1: is active in, IBA | located in, IDA PMID:28035674; IDA (part of brain microvascular endothelial cell) PMID:31091338; TAS; IEA
- GFRA4: is active in, IDA PMID:11116144 | located in, TAS; IEA
- LCK: colocalizes with, IEA | is active in, IDA PMID:12218089; IBA | located in, IDA (part of T cell) PMID:12150984; EXP PMID:22034844; TAS; IEA
- ADGRD1: is active in, IDA PMID:34022221; IBA | located in, IDA; IDA PMID:22025619; IDA PMID:25533341; IEA
- FAM174B: located in, IDA PMID:29851555; IEA
- GABRA3: is active in, IBA | located in, TAS PMID:8391122; TAS; ISS; IEA
- CMKLR2: is active in, IBA | located in, IDA; IDA PMID:27716822; TAS PMID:7851889; IEA
- CD63: is active in, IBA | located in, EXP PMID:15351990; IDA PMID:16917503; EXP PMID:19640571; TAS PMID:1993697; 5 more
- TRBV7-8: is active in, IBA | located in, NAS PMID:20452950; IEA
- TMEM8B: located in, IDA PMID:15498789; EXP PMID:17641538; IEA
- MCOLN1: is active in, IBA | located in, IDA; NAS PMID:11013137; TAS; IEA
- NPHS2: is active in, IBA | located in, TAS PMID:10742096; TAS; IEA
- CD7: is active in, IC PMID:10652336 | located in, TAS PMID:1695199; TAS PMID:3258561
- NCMAP: located in, IEA; ISS
- CDC42SE1: is active in, IBA | located in, TAS PMID:10816584; IEA
- ADAM23: located in, TAS PMID:9693107; TAS; IEA
- RAP2A: is active in, IBA | located in, IDA (part of intestinal epithelial cell) PMID:22797597
- PTPRB: is active in, IC PMID:22869525 | located in, TAS PMID:2170109; TAS
- ACKR3 (atypical chemokine receptor 3): located in, IDA; IDA PMID:22300987; IDA PMID:31211835; TAS; 1 more
- TYROBP: is active in, IDA PMID:23459077; IC PMID:26358190; IDA PMID:26358190 | located in, IDA; TAS PMID:9490415; IDA PMID:9655483; TAS; 1 more
- STX7: located in, IDA PMID:18980942; IDA PMID:20170677
- SLC30A5: located in, EXP PMID:11937503; EXP PMID:17355957; IDA PMID:17355957; IEA
- CCR6: located in, EXP PMID:23765988; TAS PMID:9186513; TAS; IEA
- EMP2: colocalizes with, IEA | is active in, IBA | located in, IDA PMID:12107182; IDA PMID:18400107; EXP PMID:28295343; IEA
- IFNGR1: is active in, IDA PMID:20015550; IBA | located in, IDA; EXP PMID:10811850; EXP PMID:28883123; TAS PMID:2971451; 2 more
- SH2D3C: located in, EXP PMID:12432078; EXP PMID:17174122; IEA
- ATP8B2 (ATPase phospholipid transporting 8B2): is active in, IBA | located in, IDA; IDA PMID:20947505; IDA PMID:20961850; IDA PMID:25315773; 2 more
- CNRIP1: is active in, IBA | located in, IDA PMID:17895407
- SLC2A13: located in, IDA PMID:11500374; TAS; IEA
- ITPRIPL1: is active in, IDA PMID:38614099 | located in, IEA
- NCKAP1L: located in, IDA; EXP PMID:16417406; NAS PMID:1932118; TAS; 1 more
- SCN5A: located in, IDA; EXP PMID:1309946; IDA PMID:16728661; IDA (part of regular ventricular cardiac myocyte) PMID:17060380; 9 more
- CCR4: located in, IDA; TAS PMID:7642634; TAS; IEA
- CD34: is active in, IBA | located in, IDA (part of glomerular endothelial cell) PMID:17464107; IDA (part of glomerular capillary endothelial cell; part of metanephric glomerular capillary) PMID:1868864; IDA (part of outer root sheath cell) PMID:7525669; IDA (part of preadipocyte) PMID:9042286; 3 more
- CANT1: located in, EXP PMID:16835225; IEA
- IL18R1 (interleukin 18 receptor 1): is active in, IC PMID:25500532; IBA | located in, TAS PMID:9325300; TAS
- ADGRE5: is active in, IBA | located in, TAS PMID:7636245; TAS PMID:8955192; TAS; ISS; 1 more
- MC1R: is active in, IBA | located in, IDA PMID:19452503; IDA PMID:31097585; TAS PMID:9571181; TAS; 1 more
- HLA-DRA: located in, EXP PMID:15322540; EXP PMID:18305173; EXP PMID:29884618; NAS PMID:6304715; 4 more
- ZNRF2: located in, IDA PMID:22797923
- TRAV25: located in, NAS PMID:20452950; IEA
- PCDHB6: is active in, IBA | located in, TAS PMID:10380929; IEA; ISS
- CAPN2: located in, IDA (part of T cell) PMID:12150984; TAS; IEA
- SLC22A7 (solute carrier family 22 member 7): is active in, IBA | located in, IDA PMID:18216183; IDA (part of retinal pigment epithelial cell) PMID:28112518; TAS PMID:9650585; TAS; 1 more
- KCNQ1: located in, IDA; IDA PMID:10646604; EXP PMID:18165683; IDA PMID:21228319; 7 more
- IGHV3-53: located in, NAS PMID:20176268; NAS PMID:22158414; TAS; IEA
- ENTPD2: is active in, IBA | located in, EXP PMID:12888562; TAS; IEA
- TRBV7-3: is active in, IBA | located in, NAS PMID:20452950; IEA
- MADD: located in, IDA; TAS PMID:8988362; IEA
- SLC1A5: is active in, IBA | located in, IDA; IDA PMID:23492904; IDA PMID:24953180; TAS PMID:8702519; 2 more
- PPIA: located in, EXP PMID:29551599; IEA
- IGHE: located in, NAS PMID:20176268; EXP PMID:20458139; IDA PMID:20458139; EXP PMID:7995941; 3 more
- KLRK1: located in, IDA; IDA PMID:17562706; TAS PMID:2007850; TAS; 1 more
- NOD1: is active in, IDA PMID:17970764 | located in, IMP PMID:31649195; IEA
- P2RX2 (purinergic receptor P2X 2): is active in, IBA | located in, IDA PMID:23345450; EXP PMID:31636190; TAS; IEA
- PTCRA: located in, IDA PMID:38422122; IEA
- IL17RE: is active in, IBA | located in, NAS PMID:34293699; TAS; IEA
- ATP9A: is active in, IBA | located in, IDA PMID:30947313; IEA
- CAPN1: located in, IDA (part of T cell) PMID:12150984; IDA PMID:8769305; TAS; IEA
- IL6: located in, NAS PMID:36930708
- HLA-DRB1: located in, TAS PMID:10425186; EXP PMID:18305173; EXP PMID:19830726; EXP PMID:29884618; 3 more
- FCGR3B: located in, IDA PMID:1825220; TAS; IEA
- ARHGAP5: located in, EXP PMID:8537347; IEA
- CGAS: located in, IDA PMID:30827685; EXP PMID:32351706; IEA
- CLEC1B: is active in, IBA | located in, TAS PMID:10671229; TAS; IEA
- CORIN: is active in, IBA | located in, EXP PMID:21288900; IDA PMID:21518754; TAS; IEA
- TNFRSF14: located in, IDA; IDA PMID:16169851; IDA PMID:18193050; EXP PMID:19915044; 4 more
- IGLV4-69: located in, NAS PMID:20176268; NAS PMID:22158414; IEA
- TRAJ42: located in, NAS PMID:20452950; IEA
- C2CD5 (C2 calcium dependent domain containing 5): is active in, IBA | located in, IDA PMID:21907143; IEA
- C7: located in, NAS PMID:30552328
- SEPTIN5 (septin 5): located in, IDA PMID:10321247
- TMEM87A: located in, EXP PMID:32228863; IDA PMID:32228863; IDA PMID:38992057; IEA
- MUC1: located in, IDA; TAS PMID:1697589; TAS; IEA
- TMPRSS11B: is active in, IBA | located in, IDA PMID:24498351; IEA
- BRAF: is active in, IBA | located in, IDA; EXP PMID:19710016; TAS; IEA
- CDH3: located in, IDA; IDA PMID:10460003; TAS; IEA
- SLC11A1: is active in, IBA | located in, IMP PMID:17932044; NAS PMID:8537108; TAS
- SLC29A2: is active in, IBA; IEA | located in, IDA PMID:40367900; TAS; IEA
- PDE2A: colocalizes with, IDA PMID:17329248 | located in, IDA PMID:19252089; EXP PMID:28463107; IEA
- IGHV4-34: located in, NAS PMID:20176268; NAS PMID:22158414; TAS; IEA
- PTPN13: located in, IDA PMID:14516276; TAS
- GPR25: is active in, IDA PMID:40279398; IBA | located in, TAS PMID:9020062; TAS; IEA
- HTR3C: is active in, IDA PMID:17392525; IBA | located in, TAS; IEA
- KLRD1: is active in, IBA | located in, IDA PMID:18448674; EXP PMID:20952657; TAS PMID:7589107; IDA PMID:9485206; 4 more
- ATP1A4: is active in, IBA | located in, NAS (part of brain pericyte; part of blood brain barrier) PMID:30280653; NAS PMID:7809153; TAS; IEA
- MAPRE1 (microtubule associated protein RP/EB family member 1): located in, IDA PMID:25225338; IEA
- HMOX2: is active in, IBA | located in, IDA PMID:15528406; TAS
- IGHV3-33: located in, NAS PMID:20176268; NAS PMID:22158414; TAS; IEA
- GDPD5: is active in, IDA PMID:31932507; IDA PMID:33731436; IBA | located in, IEA
- P2RX3 (purinergic receptor P2X 3): is active in, IBA | located in, IMP PMID:27626375; TAS PMID:9221902; TAS; IEA
- CRLF2 (cytokine receptor like factor 2): is active in, IC PMID:20974963 | located in, TAS; IEA
- ARAP1: is active in, IBA | located in, EXP PMID:18165900; EXP PMID:18939958; EXP PMID:22573888; IEA
- DCUN1D3: located in, IDA PMID:19617556; IMP PMID:19617556; EXP PMID:25349211; IMP PMID:26906416; 2 more
- SCN1A: is active in, IDA PMID:14672992 | located in, IDA; EXP PMID:17928445; IEA
- SLC5A5: is active in, IC PMID:21988488; IDA PMID:26599396; IC PMID:26831514; ISS; 1 more | located in, IDA PMID:18372236; IMP PMID:18708479; IDA PMID:20797386; IC PMID:21988488; 5 more
- SERINC2: located in, IDA PMID:37474505; IEA
- ELMO1: is active in, IBA | located in, IDA PMID:11595183; IEA
- IGKV2D-40: located in, NAS PMID:20176268; NAS PMID:22158414; TAS; IEA
- ENTPD1: is active in, IBA | located in, IDA PMID:10636909; TAS PMID:7930580; NAS PMID:8955160; TAS
- PGRMC1: is active in, TAS PMID:25390692 | located in, TAS
- NKG7: is active in, IBA | located in, TAS PMID:8458737; IDA PMID:8570616; IEA
- GNAO1: located in, IDA PMID:34685729; TAS; IEA
- AMHR2: is active in, IBA | located in, IDA PMID:11549681; TAS; IEA
- SPN: located in, TAS PMID:2023632; TAS; IEA
- PTPN1 (protein tyrosine phosphatase non-receptor type 1): colocalizes with, IDA PMID:21135139
- BOC: is active in, ISS | located in, IDA; TAS; IEA
- TCAF1: is active in, IBA | located in, IDA PMID:25559186; IEA
- CACNA1S: located in, IDA PMID:11206130
- CLIC4: located in, IDA; EXP PMID:18302930; IDA PMID:19776349; IEA
- SLC44A2: located in, IDA (part of brain microvascular endothelial cell) PMID:26746385; IDA PMID:33789160; TAS; IEA
- OPN1LW: is active in, IBA | located in, TAS PMID:9860863
- ESYT2: located in, IDA; IDA PMID:17360437; EXP PMID:20833364; EXP PMID:23791178; 2 more
- ABCC2 (ATP binding cassette subfamily C member 2): is active in, IBA | located in, TAS PMID:7559771; TAS; IEA
- MARVELD2: located in, EXP PMID:28661558; IEA
- TRBC1: located in, NAS PMID:20452950; TAS; IEA
- EPHB4 (EPH receptor B4): is active in, IDA PMID:12734395; IDA PMID:8188704; IBA | located in, EXP PMID:28687708; TAS; IEA
- ADRB2: is active in, IDA PMID:19584355; IBA | located in, IDA; IDA PMID:12297500; IDA PMID:19710023; EXP PMID:20559325; 8 more
- STBD1: located in, IDA (part of skeletal muscle tissue) PMID:9794794; TAS
- IGLV3-1: located in, NAS PMID:20176268; NAS PMID:22158414; TAS; IEA
- RDX: colocalizes with, ISS (part of thyroid follicular cell); IEA | is active in, IBA | located in, IDA; IEA
- PLA2G4C: located in, EXP PMID:10085124; EXP PMID:14529291; EXP PMID:9705332; IEA
- STRA6: is active in, IBA | located in, EXP PMID:18316031; IDA PMID:21901792; EXP PMID:9452451; TAS; 1 more
- PTH1R: is active in, IBA | located in, IDA; IDA PMID:19674967; EXP PMID:20172855; IMP PMID:8397094; 3 more
- CLCN2: is active in, IBA | located in, EXP PMID:22405205; EXP PMID:23707145; IDA PMID:29403011; EXP PMID:36964785; 3 more
- CASK: is active in, IBA | located in, TAS PMID:9660868; ISS; IEA
- BAMBI (BMP and activin membrane bound inhibitor): located in, IDA PMID:18756595; TAS
- IL31RA (interleukin 31 receptor A): is active in, IC PMID:15627637 | located in, TAS; IEA
- DOCK8: located in, IDA; EXP PMID:28028151; IEA
- GLRA3: is active in, IBA | located in, IDA; IDA PMID:26416729; IMP PMID:9677400; TAS; 1 more
- SNX4: is active in, IBA | located in, IDA (part of mast cell) PMID:18253931
- ADRB1: is active in, IBA | located in, IDA PMID:10212248; IDA PMID:11526121; IDA PMID:21540189; TAS; 2 more
- ADGRB3: is active in, IBA | located in, IPI with UniProtKB:Q4ZJM9 PMID:21262840; IEA
- DPP10: is active in, IBA | located in, EXP PMID:14566338; ISS; IEA
- PVRIG: is active in, IBA | located in, IDA PMID:26755705; IEA
- PRR7: located in, IDA; IMP (part of T cell) PMID:21460222; IEA
- MCHR2: is active in, IBA | located in, IDA; IDA PMID:38710677; TAS; IEA
- ERMAP: located in, IDA PMID:11549310; EXP PMID:11783959; IEA
- H2BC11: colocalizes with, IDA (part of fetal membrane) PMID:11859126
- SGCD: located in, NAS PMID:19899002; TAS PMID:8842738; TAS; IEA
- IL17A (interleukin 17A): located in, NAS PMID:36260993
- MTNR1B: is active in, IBA | located in, TAS PMID:7568007; TAS; IEA
- LYPLA1 (lysophospholipase 1): is active in, IDA PMID:32958780 | located in, IDA PMID:19439193; IEA
- PLXDC1: located in, NAS PMID:15574754; IEA
- TRAJ3: located in, NAS PMID:20452950; IEA
- S100A8 (S100 calcium binding protein A8): located in, TAS PMID:22489132; IEA
- EIF2B1: located in, IDA PMID:9235896
- TRPC4: is active in, IBA | located in, EXP PMID:11042129; EXP PMID:11713258; IDA PMID:11713258; EXP PMID:12154080; 4 more
- PLXNC1: is active in, IBA | located in, NAS PMID:9586637; TAS
- TRBV6-5: is active in, IBA | located in, NAS PMID:20452950; IEA
- MTM1: located in, IDA; IDA PMID:12118066; IDA PMID:12217958; IDA PMID:12847286; 1 more
- PTPRN2 (protein tyrosine phosphatase receptor type N2): located in, TAS PMID:8798755; TAS
- CD70: is active in, IDA PMID:28011863; IDA PMID:8387892; IBA; IEA | located in, IDA PMID:11920585; EXP PMID:28011864; EXP PMID:8120384; TAS; 1 more
- KIR2DL4: is active in, IBA | located in, TAS PMID:8946682; TAS; IEA
- SLC2A9: is active in, IBA | located in, EXP PMID:18701466; IDA PMID:28083649; TAS; IEA
- IGHV4-28: located in, NAS PMID:20176268; NAS PMID:22158414; IEA
- SLC52A2: is active in, IBA | located in, IDA PMID:17197387; IDA PMID:20463145; EXP PMID:24253200; IDA PMID:27702554; 2 more
- MFSD2B (MFSD2 lysolipid transporter B, sphingolipid): is active in, IDA PMID:29563527; IBA | located in, IDA PMID:29045386; TAS; IEA
- ACTN2: colocalizes with, IDA PMID:19815520
- TRPC1: is active in, IBA | located in, EXP PMID:11139478; IDA PMID:14505576; TAS PMID:7568191; NAS PMID:8663995; 2 more
- ATP6V1G1: located in, IDA PMID:17360703; ISS; IEA
- IGHV3-30: located in, NAS PMID:20176268; NAS PMID:22158414; TAS; IEA
- SLC39A2: is active in, IBA | located in, TAS PMID:10681536; IDA PMID:20148757; IDA PMID:30914478; TAS; 1 more
- RASAL1: colocalizes with, IDA PMID:16009725
- M6PR: located in, TAS PMID:10799489; TAS
- VAMP1: is active in, IBA | located in, TAS PMID:1976629
- PXK: is active in, IBA | located in, IDA; EXP PMID:16142408; IEA; ISS PMID:16135750
- IL18RAP: is active in, IC PMID:25500532; IBA | located in, EXP PMID:14528293; TAS; IEA
- ITPR2: is active in, IBA | located in, IDA PMID:10828023
- SLC13A5: is active in, IBA | located in, IDA; IDA PMID:26384929; IMP PMID:30054523; TAS; 1 more
- GABRD: is active in, IBA | located in, TAS PMID:2176788; ISS; IEA
- GRAMD1A: is active in, IBA | located in, IDA; IDA PMID:29469807; IEA
- TMEM67: located in, EXP PMID:17185389; IEA
- RHBDF2: located in, IDA PMID:22265016; EXP PMID:29897333; IEA
- RHCE: is active in, IBA | located in, TAS PMID:1438298; TAS; IEA
- CLASP2: located in, IDA PMID:20937854; IEA
- LNPEP: is active in, IBA | located in, IDA PMID:11108258; ISS (part of hippocampal formation); IEA
- NLGN4X: located in, IDA PMID:11368788; IDA PMID:19726642; IDA PMID:37865312; TAS; 1 more
- RGR: is active in, IBA | located in, TAS PMID:8641686; IEA
- NUCB2: located in, TAS PMID:7811391
- CD59: is active in, IDA PMID:36797260; IBA | located in, NAS PMID:1381503; IDA PMID:31040128; TAS; IEA
- SUSD2 (sushi domain containing 2): is active in, IBA | located in, IDA PMID:23131994; EXP PMID:25351403; IEA
- GALR3: is active in, IBA | located in, TAS PMID:9722565; TAS; IEA
- KCNA10: located in, IC PMID:10836990; TAS
- SLC6A5: is active in, IBA | located in, IDA PMID:16751771; IMP PMID:31370103; EXP PMID:40725001; TAS; 1 more
- SH3BGRL: located in, EXP PMID:32381043; IEA
- IGHV4-4 (immunoglobulin heavy variable 4-4): located in, NAS PMID:20176268; NAS PMID:22158414; IEA
- SLC6A7: is active in, IBA | located in, TAS PMID:7651355; TAS
- KCNK2: is active in, IBA | located in, EXP PMID:10784345; EXP PMID:23169818; TAS; ISS; 1 more
- GNA11: is active in, IDA PMID:18703424; IEA | located in, TAS PMID:9175863; TAS; IEA
- MRC1: is active in, IBA | located in, TAS PMID:1294118; IDA PMID:20035344; TAS; IEA
- TNFRSF4: located in, TAS PMID:7510240; TAS
- SLC16A5: is active in, IBA | located in, TAS PMID:9425115; IEA
- RARA: located in, IDA PMID:2825025
- SLC7A5: is active in, IBA | located in, IDA; IDA PMID:11557028; IDA PMID:12225859; IDA PMID:16496379; 7 more
- GPRC5D (G protein-coupled receptor class C group 5 member D): is active in, IBA | located in, NAS PMID:11311935; IEA
- MCAM: is active in, IBA | located in, IDA; NAS PMID:8378324
- IL17B: located in, NAS PMID:30770417
- KCNQ3: located in, IDA PMID:10788442; IDA PMID:11159685; TAS; IEA; 1 more
- MOG: located in, NAS PMID:8530032; IEA
- ITPRID2: located in, NAS PMID:1555770
- SLC41A1: is active in, IBA | located in, IDA PMID:18367447; IDA PMID:22031603; IDA PMID:23976986; TAS; 1 more
- TM7SF3 (transmembrane 7 superfamily member 3): is active in, IBA | located in, IDA PMID:10828615; IEA
- KCNE1: located in, HDA PMID:16780588; IDA PMID:19219384; TAS; IEA
- TRBV30: is active in, IBA | located in, NAS PMID:20452950; IEA
- B3GNT3: located in, TAS PMID:10072769
- ITPR3: is active in, IBA | located in, IDA PMID:10828023; IDA PMID:21062895
- EGFR: is active in, IDA PMID:11331309; IDA PMID:11336639; IDA PMID:15611079; IBA | located in, IDA; IDA PMID:11336639; IDA PMID:15465819; IDA PMID:15611079; 11 more
- PCDHB4: is active in, IBA | located in, TAS PMID:10380929; IEA
- GGT1: is active in, IBA | located in, IDA PMID:23682772; EXP PMID:8095045; TAS; IEA
- TRPC3: is active in, IBA | located in, IDA PMID:25477146; IDA PMID:9368034; TAS; IEA
- HLA-DRB3: located in, EXP PMID:18305173; IDA PMID:19531622; EXP PMID:19830726; NAS PMID:6414998; 2 more
- TMEM151A: located in, IDA PMID:39454747; IEA
- CTNS: located in, EXP PMID:18337546; IDA PMID:18337546; IDA PMID:22232659; EXP PMID:27148969; 1 more
- BTN2A1 (butyrophilin subfamily 2 member A1): located in, TAS PMID:9382921; TAS
- CAV1: located in, IDA; IDA (part of endothelial cell) PMID:23262137; IDA PMID:26918609; TAS; 1 more
- GPR84: is active in, IBA | located in, EXP PMID:35427647; TAS; IEA
- ESYT3: located in, IDA PMID:17360437; EXP PMID:29469807; IEA
- PTPRJ: located in, IDA PMID:18348712; IDA PMID:19836242; TAS PMID:7937872; IDA PMID:9531590; 2 more
- KCNJ15: is active in, IBA | located in, TAS PMID:8995301; TAS; ISS; IEA
- ACSL4: is active in, IBA | located in, EXP PMID:24269233; IDA PMID:24269233; IEA
- PTGER3: is active in, IBA | located in, TAS PMID:10336471; IDA PMID:31097585; EXP PMID:7883006; EXP PMID:7981210; 4 more
- IGKV2D-30: located in, NAS PMID:20176268; NAS PMID:22158414; TAS; IEA
- IGLV1-44: located in, NAS PMID:20176268; NAS PMID:22158414; TAS; IEA
- FLOT1: is active in, IBA | located in, IDA; IDA PMID:21399631; IMP (part of T cell) PMID:21696602; TAS PMID:9153235; 2 more
- PANX1: is active in, IBA | located in, IDA; IDA PMID:17036048; EXP PMID:20944749; EXP PMID:30814251; 3 more
- LTK: is active in, IDA PMID:34646012; IBA | located in, TAS PMID:7685902; TAS; IEA
- MYADM: is active in, IBA | located in, IMP PMID:21325632; IDA (part of endothelium) PMID:23264465
- TEK: is active in, IDA PMID:16895971; IBA | located in, IDA; EXP PMID:18425119; EXP PMID:18425120; EXP PMID:19079259; 5 more
- IGHV1-69: located in, NAS PMID:20176268; NAS PMID:22158414; TAS; IEA
- FFAR2: is active in, IBA; IEA | located in, IDA PMID:18801738; IDA PMID:21037097; TAS PMID:9344866; TAS; 1 more
- IL12RB2 (interleukin 12 receptor subunit beta 2): located in, TAS PMID:8943050; TAS; IEA
- TAOK3: located in, EXP PMID:13679851; IEA
- PPIP5K1: located in, IDA; EXP PMID:21222653; IEA
- HTR1D: is active in, IBA | located in, EXP PMID:10452531; EXP PMID:1565658; IDA PMID:1652050; TAS PMID:1652050; 2 more
- NECTIN4: is active in, IC PMID:32503945; IBA | located in, IDA; TAS; IEA
- SLC33A1: located in, TAS PMID:9096318
- IGHV1-2: located in, NAS PMID:20176268; NAS PMID:22158414; TAS; IEA
- XKR4 (XK related 4): is active in, ISS; IBA | located in, ISS; IEA
- NPY4R: is active in, IBA | located in, EXP PMID:7493937; EXP PMID:7592911; TAS PMID:8643460; TAS; 1 more
- CYP2W1: located in, EXP PMID:20805301; IEA
- REPS1: is active in, IBA | located in, IDA; IDA PMID:20946875
- OTOP1: is active in, IBA | located in, IDA PMID:36266567; ISS; IEA
- RHOQ: is active in, IBA | located in, IDA PMID:10445846; TAS; IEA
- PDZK1: located in, IDA PMID:29752999; ISS; IEA
- ATP6V0A4: is active in, IBA | located in, IDA PMID:17360703; NAS PMID:32001091
- PRKAR1B: located in, IDA PMID:27028580; IEA
- SCARB1: located in, EXP PMID:26965621; IDA PMID:9211901; TAS; IEA
- IGHV7-4-1: located in, NAS PMID:20176268; NAS PMID:22158414; IEA
- TRPM4: is active in, IBA | located in, IDA; EXP PMID:11535825; EXP PMID:12015988; EXP PMID:15331675; 5 more
- DCBLD2 (discoidin, CUB and LCCL domain containing 2): is active in, IBA | located in, IDA PMID:11447234
- ADGRL1: is active in, IBA | located in, EXP PMID:35907405; ISS; IEA
- GRIA4: is active in, IBA | located in, TAS PMID:8589990; TAS; ISS; IEA
- LRP6: is active in, IDA PMID:23572575 | located in, IDA PMID:16263759; IDA PMID:16890161; IDA PMID:17569865; IDA PMID:21375506; 2 more
- IGKV2D-29: located in, NAS PMID:20176268; NAS PMID:22158414; IEA
- GPC3: is active in, IBA | located in, IDA; EXP PMID:14610063; TAS PMID:7657705; TAS; 2 more
- VPS4A: located in, IDA PMID:17940959; NAS PMID:19234443
- CYBRD1 (cytochrome b reductase 1): located in, IDA; IDA PMID:17068337; TAS; IEA
- ABCB11: located in, IMP PMID:20010382; IDA PMID:22262466; IMP PMID:24643070; IMP PMID:29507376; 3 more
- CD83: is active in, IEA | located in, TAS PMID:8422464; TAS PMID:9310491; IEA
- GUCY2C: is active in, IBA | located in, EXP PMID:23269669; TAS; IEA
- HEPACAM: located in, EXP PMID:22405205; IEA
- KCNE2: located in, HDA PMID:16780588; IDA PMID:19219384; IDA PMID:20533308; TAS; 1 more
- BIRC3: located in, NAS PMID:21081755; NAS PMID:33495445
- CLMB: is active in, IDA PMID:40355556; IBA | located in, IDA PMID:40355556; IEA
- EPS15: is active in, IBA | located in, IDA PMID:15465819; IEA
- CLDN19: is active in, IBA | located in, IDA; EXP PMID:18188451; EXP PMID:28028216; IEA
- GPR68: is active in, IDA PMID:39753132 | located in, TAS PMID:8661159; TAS; IEA
- KCNJ2: is active in, IBA | located in, EXP PMID:16571646; TAS PMID:7696590; IDA PMID:9533862; TAS; 1 more
- EFR3B: is active in, IBA; IEA | located in, IDA; IDA PMID:23229899; EXP PMID:25380825; IEA
- PTCH1: is active in, IBA | located in, IDA PMID:11278759; IDA PMID:12635140; ISS; IEA
- SCNN1D: is active in, IDA PMID:7499195; IBA | located in, IDA; NAS PMID:24419567; TAS; IEA
- TRGC2: located in, NAS PMID:30976362; NAS PMID:3458221; IEA
- KIR2DL3 (killer cell immunoglobulin like receptor, two Ig domains and long cytoplasmic tail 3): is active in, IBA | located in, TAS PMID:9059894; TAS; IEA
- ARRDC3: is active in, IBA | located in, EXP PMID:16269462; EXP PMID:20559325; EXP PMID:23208550; IDA PMID:23236378; 1 more
- MARCHF2: located in, IDA PMID:32935379; IEA
- EFNB2: is active in, IDA PMID:28931592; IBA | located in, IDA PMID:17251577; TAS; IEA
- TRAF3IP3: located in, EXP PMID:30573680; IEA
- TRAK2: located in, IEA; ISS PMID:12034717
- TIMD4: is active in, IDA PMID:32640697; IDA PMID:32703939 | located in, EXP PMID:34067457; IEA
- ANXA1 (annexin A1): is active in, IBA | located in, IDA; IDA PMID:10772777; EXP PMID:19625660; EXP PMID:25664854; 1 more | part of, IEA
- NCAM2: located in, IDA; TAS PMID:9226371; IEA
- AP2M1: is active in, IDA PMID:14530274 | located in, IDA; EXP PMID:31104773; TAS; IEA
- BDKRB1: is active in, IBA | located in, TAS PMID:8063797; TAS PMID:9930991; TAS; IEA
- GRIN2D: is active in, IBA | located in, IDA PMID:26875626; IDA PMID:26919761; EXP PMID:28126851; NAS PMID:36959261; 3 more
- IL23A: located in, IPI PMID:11114383
- EFS: colocalizes with, IBA
- FLT3: is active in, IBA | located in, TAS PMID:8394751; TAS
- SPIRE1: located in, IDA; EXP PMID:11747823; IEA
- ZDHHC5: is active in, IBA | located in, IDA; IDA PMID:16647879; EXP PMID:26334723; EXP PMID:29185452; 4 more
- HCN1: located in, EXP PMID:15351778; IDA PMID:22748890; IDA PMID:28086084; IDA PMID:30351409; 3 more
- MCOLN3: is active in, IBA | located in, EXP PMID:19522758; EXP PMID:29106414; TAS; IEA
- SLC6A4: is active in, IBA | located in, IDA PMID:12869649; IDA PMID:16870614; IDA PMID:17506858; IDA PMID:18317590; 3 more
- CLEC4M: located in, TAS PMID:10072769; TAS; IEA
- PREX1: is active in, IBA | located in, TAS PMID:12123595; IEA
- ZAP70: is active in, IDA PMID:9813084; IBA | located in, IDA (part of T cell) PMID:12150984; TAS PMID:20135127; IEA
- CPNE7: is active in, IBA | located in, IDA PMID:21087455; TAS; IEA
- EFR3A: is active in, IBA | located in, IDA; IDA PMID:23229899; EXP PMID:25380825; IEA
- GPIHBP1: is active in, IBA | located in, EXP PMID:19304573; TAS; IEA
- TLR1: is active in, IBA | located in, EXP PMID:16880211; NAS PMID:16893894; NAS PMID:33576548; TAS PMID:9435236; 2 more
- CALM1: located in, TAS PMID:10899953; TAS
- SDCBP: is active in, IBA | located in, EXP PMID:11179419; IDA PMID:18256285; IDA PMID:25893292; IDA PMID:27386966; 1 more
- RRAS2: is active in, IDA PMID:28406396; IBA | located in, NAS PMID:10777492; EXP PMID:31130282; IEA
- LY9: located in, IDA PMID:22184727; IEA
- SEMA6A: is active in, IBA | located in, EXP PMID:32302524; IEA
- IGLV1-50: located in, NAS PMID:20176268; NAS PMID:22158414; IEA
- SCN2B: is active in, IDA PMID:35277491; IBA | located in, IEA
- KCNA6 (potassium voltage-gated channel subfamily A member 6): located in, IDA; IDA PMID:14575698; IMP PMID:2347305; TAS; 2 more
- NCF4: located in, NAS PMID:27048830
- GRM6: is active in, IBA | located in, IDA PMID:17405131; TAS PMID:9215706; TAS; IEA
- CASP1: located in, EXP PMID:20197547; IEA
- SEPHS1: located in, EXP PMID:20471958; IDA PMID:20471958; IEA
- TRBV11-3: is active in, IBA | located in, NAS PMID:20452950; IEA
- ZNRF1: is active in, IC PMID:28593998
- IGHV8-51-1: located in, NAS PMID:20176268; NAS PMID:22158414; IEA
- CCR10: located in, TAS PMID:7851889; TAS; IEA
- PDE4B: located in, EXP PMID:17519386; IEA
- PKD2L1: located in, EXP PMID:10517637; EXP PMID:11959145; IMP PMID:17944866; IDA PMID:23212381; 4 more
- SLC2A11: is active in, IBA | located in, IDA PMID:12175779; TAS; IEA
- DRD3: is active in, IBA | located in, IDA PMID:16386234; IDA PMID:18424554; EXP PMID:19520868; IDA PMID:20531939; 4 more
- PECAM1: located in, IDA; TAS PMID:1690453; IDA (part of glomerular endothelial cell) PMID:17464107; EXP PMID:17580308; 4 more
- MIGA2: located in, IDA PMID:26711011
- UNC93A: is active in, IDA PMID:41075780; IBA | located in, IDA PMID:12381271; IEA
- SLC4A1 (solute carrier family 4 member 1 (Diego blood group)): is active in, IBA | located in, EXP PMID:10926824; IDA PMID:24121512; EXP PMID:26542571; IDA PMID:379653; 4 more
- AKTIP (AKT interacting protein): located in, IDA; IDA PMID:14749367; IEA
- STOML3: is active in, IBA | located in, IDA; TAS; IEA; ISS
- PILRB: is active in, IBA | located in, NAS PMID:10660620; TAS; IEA
- CAV3: located in, IDA (part of regular ventricular cardiac myocyte) PMID:17060380; IDA PMID:20472890; TAS; ISS; 1 more
- PNPLA2: located in, IDA PMID:17032652; IEA
- SLC35G2: is active in, IBA | located in, IDA; IDA PMID:19148500; TAS PMID:19148500; IEA
- CHRNB4: is active in, IDA PMID:31708116; IBA | located in, IC PMID:11742001; TAS; ISS; IEA
- KCNJ11: is active in, IBA | located in, IDA PMID:19805355; TAS PMID:8923010; TAS; IEA
- PTEN: is active in, IBA | located in, IDA PMID:10760291
- SLC46A2: located in, IDA PMID:34235268; IEA
- ACAP2: is active in, IBA | located in, IDA PMID:30905672; IEA
- IGKV2D-28: located in, NAS PMID:20176268; NAS PMID:22158414; TAS; IEA
- CD79A: is active in, IDA PMID:36426942 | located in, TAS; IEA
- FHL1: located in, IDA; IDA PMID:18281375
- EGF: is active in, IBA | located in, TAS PMID:3491360; IEA
- LTA (lymphotoxin alpha): located in, NAS PMID:21081755; IPI PMID:33824270; IPI PMID:8387891; IPI PMID:9462508; 1 more
- SLC24A4: is active in, IBA | located in, IDA PMID:26631410; TAS; ISS (part of lens fiber cell; part of lens cortex); IEA; 1 more
- GAS2L2: colocalizes with, IEA | located in, ISS; IEA
